# FOXA1 (forkhead box A1)

Organism: Homo sapiens
Source: DoRothEA
Confidence scale: A (highest, curated) to E (lowest, predicted from motifs or co-expression)

Confidence A, negative mode of regulation (4):
ABCA1, RPRM, BCL2, CFTR

Confidence A, positive mode of regulation (27):
AGR2, APOA1, APOB, BRCA1, CCNG2, CEBPA, CYP7A1, ERBB3, ESR1, FOXC1, G6PC1, GREB1, HSPA1A, IFI27, KLK3, KRT7, MUC4, MYC, NF1, PDX1, RET, SCGB1A1, SFTPB, TFF1, TTR,
UGT2B15, UGT2B17
